# PMC3070844__F3

Organism: Homo sapiens
Source: Harmonizome dataset PFOCR Pathway Figure Associations 2023
Set type: pathway

Top-scoring network created by Ingenuity Pathway Analysis (Pathway Figure Optical Character Recognition, )

Genes (9):
- ANXA2 (annexin A2)
- G6PD (glucose-6-phosphate dehydrogenase)
- HYOU1 (hypoxia up-regulated 1)
- NPM1 (nucleophosmin 1)
- PPP2R1A (protein phosphatase 2 scaffold subunit Aalpha)
- PRDX4 (peroxiredoxin 4)
- SERPINB2 (serpin family B member 2)
- SERPINH1 (serpin family H member 1)
- TALDO1 (transaldolase 1)

Study: PMC3070844
Link: https://pfocr.wikipathways.org/figures/PMC3070844__F3.html
